GPI anchored protein biosynthesis
Saccharomyces cerevisiae S288C, Gene Ontology annotations

Any process leading to the post-translational modification of a protein with a GPI anchor to achieve full functional capacity of the protein.

Identifier: GO:0180046
Parent terms: is a protein maturation
Child terms with annotated genes: GPI anchor biosynthetic process (31); attachment of GPI anchor to protein (5)
Aspect: biological process
Evidence codes: IBA biological aspect of ancestor

Genes annotated directly (1):
- PER1 (Per1p): involved in, IBA

Further genes annotated to more specific terms (30):
GPI11, GPI14, GUP2, GPI13, GPI1, GPI16, ARV1, GPI15, GWT1, MCD4, GAA1, DPM1, SPT14, GPI2, GPI18, GPI10, GAB1, LAS21, GPI17, CWH43, GPI12, SMP3, PGA1, GUP1, ERI1,
GPI19, PBN1, TED1, CDC1, GPI8
